Organism: Homo sapiens
Source: miEAA, miRTarBase mature

microRNAs (16):
- hsa-let-7b-5p
- hsa-let-7e-5p
- hsa-miR-100-5p
- hsa-miR-149-5p
- hsa-miR-15b-5p
- hsa-miR-186-5p
- hsa-miR-18a-5p
- hsa-miR-196a-5p
- hsa-miR-335-5p
- hsa-miR-488-3p
- hsa-miR-548m
- hsa-miR-5681a
- hsa-miR-615-3p
- hsa-miR-6507-5p
- hsa-miR-6730-5p
- hsa-miR-93-3p

microRNA set: LRRC41
